Organism: Rattus norvegicus
Source: Gene Ontology annotations
Aspect: molecular function
Evidence codes: ISO sequence orthology

Genes annotated directly (2):
- Nfs1 (NFS1 cysteine desulfurase): enables, ISO
- Urm1 (ubiquitin related modifier 1): enables, ISO

GO term: sulfur carrier activity
Covalently binding to sulfur and delivering it to an acceptor molecule.
Identifier: GO:0097163
Parent terms: is a molecular carrier activity
